Kinase: PRKCB2.PRKCB (protein kinase C beta)
Species: Homo sapiens
Database: PTMsigDB
Category: kinase substrate sites from in vitro kinase-to-phosphosite screens

Substrates and sites (26):
- NUSAP1 (nucleolar and spindle associated protein 1): S347
- NSFL1C (NSFL1 cofactor): T73
- PRKCG (protein kinase C gamma): T514; T518
- EML4 (EMAP like 4): T899
- THOC5 (THO complex subunit 5): S312
- HYPK (huntingtin interacting protein K): S65
- CLIP1 (CAP-Gly domain containing linker protein 1): S204
- MYH9 (myosin heavy chain 9): S1916; S1892
- ZC3H18 (zinc finger CCCH-type containing 18): S603
- RPL27A (ribosomal protein L27a): S106
- NELFE (negative elongation factor complex member E): S131
- PGM2L1 (phosphoglucomutase 2 like 1): T173
- RPL19 (ribosomal protein L19): S122
- SNW1 (SNW domain containing 1): S182
- HNRNPK (heterogeneous nuclear ribonucleoprotein K): S396
- RPL5 (ribosomal protein L5): T177
- YBX3 (Y-box binding protein 3): T286
- HNRNPA1 (heterogeneous nuclear ribonucleoprotein A1): S368
- WDR26 (WD repeat domain 26): S123
- SNRPC (small nuclear ribonucleoprotein polypeptide C): S19
- RBMX (RNA binding motif protein X-linked): S129
- SERBP1 (SERPINE1 mRNA binding protein 1): S199; S202
- MAZ (MYC associated zinc finger protein): S302
- HSPB1 (heat shock protein family B (small) member 1): S83
- PRRC2A (proline rich coiled-coil 2A): S457
- PRKCB (protein kinase C beta): S149; S660; S664; T634; T641
